Loa loa: curated Gene Ontology annotations
Source: UniProt-GOA
Evidence codes: ISS sequence or structural similarity

fatty acid binding (molecular function, GO:0005504)
- far-1 (Fatty-acid and retinol-binding protein 1): enables, ISS PMID:12106870

retinol binding (molecular function, GO:0019841)
- far-1: enables, ISS PMID:12106870

extracellular region (cellular component, GO:0005576)
- far-1: located in, ISS PMID:12106870
